LU99
Homo sapiens, Enrichr library DepMap CRISPR GeneDependency CellLines 2023

Set type: genes whose CRISPR knockout reduces the fitness of a cancer cell line
Resource: https://depmap.org/

Genes (408):
ABHD11 ABHD17A ACACA ACD ACSL3 ADAM11 ADAT3 AGAP2 AKIRIN1 AKR1B15 ALG10 ALG10B ANKRD49 AP3B1 ARF1 ARPC2 ASPM ATMIN ATP5MC1 ATP5MG ATP5PF ATXN10 ATXN2 AVPR1A BAP1
BARD1 BCS1L BET1 BLM BOD1L1 BOLA3 BRAP BRAT1 BRCA1 BRD2 BRIP1 C18ORF21 C1D C3orf62 C9orf78 CACNB3 CAD CAMLG CAND1 CASC3 CCDC106 CCDC12 CCDC43 CCDC6 CCL4
CCNT1 CD300LG CDC25B CENPF CEP131 CEP135 CHD1 CHTF18 CIAO2A CIRSR CIT CLEC14A CLK2 CMC1 CMIP COASY COG4 COG5 COG6 COG7 COP1 COX11 COX4I1 COXFA4 CPD
CREBBP CRIPT CSH2 CXXC1 CYB5B DCAF15 DDA1 DDN DET1 DHX30 DIAPH1 DICER1 DIDO1 DLD DLST DMRTA2 DNAJC2 DOLK DOLPP1 DPH1 DPPA5 DPY30 DRG1 DROSHA DSCC1
DUXA DYNC1LI1 E2F3 EAF1 EARS2 EDC4 EHMT2 EIF5B ELAVL1 ELMO2 EMC1 EMC4 ENO1 ERCC4 EXOC4 EXOC8 FAAP100 FAM219A FANCD2 FANCE FANCI FANCL FBLIM1 FBXO42 FDX1
FERMT2 FGFR1 FIS1 FJX1 FLII FOSL1 FOXM1 FPGS G6PD GCSH GET1 GET4 GFM1 GJA3 GLMN GLRX5 GLS GMNN GOLGA6B GOLGA8N GOT2 GPI GTSE1 GZMA H2AC25
H2BC3 HAP1 HAPSTR1 HCN2 HEATR3 HEMK2 HIKESHI HMGN1 HNRNPA2B1 HNRNPR HSD17B10 HSD3B1 HSPA14 HUS1 IBA57 ICE2 IDH3A IHO1 IMPDH2 INHBE INTS10 INTS15 ISCA1 ITGAV IWS1
JMJD6 KAT7 KCTD10 KDM5A KDSR KGD4 KIF14 KIF22 KIFBP KLF16 KMT5B KPNA2 KRAS KRTAP10-9 LAMTOR1 LAMTOR4 LCE3A LIAS LIG1 LIN9 LSM12 LSM14A MAP1LC3B2 MBD3 MBTPS2
MCMBP MDM2 MDM4 MEAF6 MED10 MED16 MED19 MED25 MIMS1 MMGT1 MRE11 MRPL12 MRPL24 MRPL47 MRPL48 MRPL50 MRPS2 MRPS25 MRPS28 MSL1 MT1HL1 MTERF4 MTO1 MTRFR NAA30
NAF1 NDE1 NDUFA13 NDUFA6 NDUFA8 NDUFAF3 NDUFB6 NDUFB8 NDUFS1 NDUFS2 NDUFV1 NFE2L3 NFU1 NIPBL NME6 NONO NR2C2AP NSRP1 NUP35 NUP58 NXT1 OGA OR1D5 OR2T2 OR4C46
OR4N2 OR6C6 ORC3 OST4 OTUD5 PARN PARS2 PDCD5 PHC1 PHF12 PI4KB PIAS4 PIK3CA PIK3R4 PITRM1 PMVK PNISR PNKP POC1A POLE3 POLE4 POLR1G POLR2M POLR3D POT1
PPL PPP1CC PPP1R35 PRAMEF18 PRDM10 PRDX2 PRKRIP1 PRUNE1 PSMF1 PSRC1 PTBP1 PTCD1 PTK2 PTTG1 PYM1 RAB10 RANBP1 RBM12 RBM33 RCC1L REV3L RFC1 RFWD3 RGP1 RHBDF1
RHOA RIF1 RMI2 RNF168 RPE65 RPL41 RPP25L RPRD1B RPRML RPUSD4 RRAGA SAFB SAP130 SCO2 SCYL1 SDHA SDHB SEPTIN2 SERF2 SETD5 SGPP1 SHLD2 SINHCAF SIVA1 SLC15A3
SLC25A38 SLC35B2 SLC39A10 SLC4A7 SLMAP SLX4 SMIM3 SNRPA SREBF1 SREK1 SRPK1 SRRD SRRM2 SRSF9 SSBP1 STK40 STRIP1 STT3A SUGP2 TACC3 TADA2A TAF13 TAF1D TDP2 TEDC1
TEDC2 TEFM TEN1 TENT4B THOC6 TIMM17A TIPARP TLN1 TMCO6 TMSB10 TMX2 TOX4 TPRKB TRAPPC2L TRIP13 TRMT10C TRMT6 TRUB2 TSEN34 TSNAXIP1 TSR3 TUBB4B TUBE1 TUFM UBAP2L
UBE2S UBE2T UBE3D UBIAD1 UBR5 UCHL5 UMPS UNC50 USB1 USE1 USP1 UTP14A VEZT VOPP1 VPS29 VPS39 VTI1B WARS2 WDR48 WWTR1 XRCC2 XYLT2 YPEL1 ZCCHC7 ZFAND5
ZFC3H1 ZFX ZNF511 ZNF593 ZNF91 ZNHIT1 ZRANB2 ZZEF1
